Organism: Homo sapiens
Source: Enrichr library CellMarker 2024
Set type: marker genes of a cell type
Resource: http://bio-bigdata.hrbmu.edu.cn/CellMarker/

Genes (9):
LAMA2, PAH, CLMN, SYT10, PCED1B, OVOL2, COL5A2, BEND4, TRHDE

Gene list: Lake Et al.Science.Ex2 Brain Human
